MEIS1 (Meis homeobox 1)
Homo sapiens, ChEA3 tissue library, pancreas

Content: genes co-expressed with the factor in samples of this tissue

Co-expressed genes (300):
ZMYM2, DOP1A, SATB1, MAML3, SOX6, DENND4C, ZNF135, ZNF516, ZNF542P, FGD4, WNK3, RUFY3, ELF2, PTPRD, TMEM65, FRY, SCN3A, TENM4, SETBP1, WDFY3, TRIM2, SIM1, ZNF641, ZNF608, DENND4A,
STXBP5, APC, NCAM1, LCORL, EML6, ZNF418, JAKMIP2, FZD3, CFAP91, DMXL1, TNKS, GAB1, VPS13A, ZDBF2, KCTD16, FOXP2, YPEL2, TDRP, SENP6, STXBP4, KANSL1L, TP53BP1, GNAQ, LRBA, INPP5F,
ANK3, DAAM1, AMER3, PIK3C3, RAB3B, SMAD4, PHTF1, ADGRV1, RADX, TTC3, TTC17, ZNF254, ZNF268, PBX1, PKD2, HERC1, MEIS2, EPB41L3, MAP2K4, DTNA, EYA3, ELAPOR2, MYO3A, PCDH17, ENPP1,
ZKSCAN7, RGPD6, SYNE1, SPTB, PCM1, GOLM2, SAMD5, DPP6, THRB, HELZ, ESRRG, FNBP1L, NR2C2, ALPK3, ZDHHC21, RAB33B, SESN1, GRK3, RFX3, CSRNP3, ABHD18, SMAD5, DYRK1A, PPP1R9A, GPATCH2L,
NPAS3, SAMD12, NBAS, SLAIN1, ZNF518B, RYBP, TET2, PRICKLE2, EPM2AIP1, SCN8A, CXXC4, FAM135A, MTMR3, SOX5, SEMA6D, ARID1B, KIDINS220, MAPK10, PARP8, RP11-382A20.3, BMF, TCP11X1, ZNF33A, ZNF606, FNDC3A,
MON2, EML5, RAPGEF4, SEC31A, DDX17, MANBA, UNC79, MTSS1, PHF3, MAGI2, PLXNC1, CADPS, PLCH1, UTY, SLC6A4, NCOA1, LCOR, CLASP2, KCNB2, TBC1D9, ABAT, TSPYL3, SMARCA5, DACH1, PRKAR1A,
RCAN3, VPS13C, SLC8A3, HYDIN2, GRM8, SYT14, MTMR7, SECISBP2L, MPDZ, SETX, RUNX1T1, PTK2, LLNLF-187D8.1, ZNF154, FLCN, MAGI1, PLEKHM3, TMEM132D, ARHGEF12, HS6ST3, RALGPS1, SESTD1, KIF1B, NRXN1, APBA1,
RBPJ, RIMS2, CAMK2D, CNKSR2, BLTP1, RHOBTB3, ICA1L, KCNT2, KLHL9, TMOD2, ZNF652, ZNF662, GUCY1A1, TRO, PTAR1, BTBD3, WSCD1, RALGAPA1, METTL24, PEG3, VPS13D, KIAA0232, USP47, NR3C2, ILDR2,
EPB41L5, CLCN3, ZNF93, TBCK, WDR7, SDK1, NLGN1, SALL2, GRB14, PTCH1, PDE4DIP, HOOK1, POLI, ZDHHC17, SESN3, KLHL3, PAK5, MAPK4, KANK1, UBN2, AFF1, CACNA1D, DICER1, ATOSA, ARHGEF9,
GDAP2, CACNA1A, GRIK2, PROX1, APPL2, NCOA2, PKIA, MBD5, ZBTB20, MTMR10, AP3B2, HCFC2, BIRC6, CTNND2, ZBED6, RNF150, COG3, STXBP5L, ZNF711, SLC30A7, AFDN, CASD1, SENP7, CBR4, NDRG4,
LCA5, LNPEP, AKT3, DNMT3A, SACK1F, WASF3, ZSCAN29, USP34, ZNF100, SERAC1, MCTP2, PDXDC1, ATP10D, NHLRC2, FOCAD, ARMCX3, ZKSCAN1, CDH10, KIF21A, ZDHHC2, LNX1, CBLB, MAP2, UNC13B, CDK14,
DOCK3, SLC41A2, WDR19, XRN1, GRIA4, CLCC1, TDRD6, ATP8B2, PBRM1, RPS6KA3, ELL2, STOX2, CNTN3, CCSER1, RNF152, ZNF486, ARFGEF1, PIK3C2A, LDLRAD4, SYP, RICTOR, CALM1, KDM4C, ENTPD4, MSI2
